cis-trans isomerase activity
Arabidopsis thaliana, Gene Ontology annotations

Catalysis of a reaction that interconverts cis and trans isomers. Atoms or groups are termed cis or trans to one another when they lie respectively on the same or on opposite sides of a reference plane identifiable as common among stereoisomers.

Identifier: GO:0016859
Parent terms: is a isomerase activity
Child terms with annotated genes: peptidyl-prolyl cis-trans isomerase activity (60); maleylacetoacetate isomerase activity (2); carotenoid isomerase activity (2); 9,15,9'-tri-cis-zeta-carotene isomerase activity (1); beta-carotene isomerase activity (1)
Aspect: molecular function
Evidence codes: IBA biological aspect of ancestor

Genes annotated directly (1):
- D27 (beta-carotene isomerase D27-like protein): enables, IBA

Further genes annotated to more specific terms (65):
AT1G01940, AT1G18170, AT1G20810, AT1G26550, AT1G26940, AT1G64680, AT1G73655, AT1G74070, AT2G21130, AT2G30695, AT2G36130, AT2G38730, AT2G43560, AT2G47320, AT3G10060, AT3G12340, AT3G15520, AT3G22920, AT3G55520, AT3G55920, AT3G60370, AT3G63400, AT3G66654, AT4G08960, AT4G17070,
AT4G19830, AT4G26555, AT4G32420, AT4G33060, AT4G34960, AT5G05420, AT5G13410, AT5G19370, AT5G35100, AT5G48570, AT5G55220, CRTISO, CYP38, CYP5, CYP59, CYP71, FKBP12, FKBP13, FKBP15-1, FKBP15-2, FKBP53, GSTZ1, GSTZ2, HEN1, PAS1,
PIN1AT, PnsL4, Pnsl5, PUB49, ROC1, ROC2, ROC3, ROC4, ROC5, ROC7, ROF1, SQN, TPR6, TWD1, Z-ISO
